Organism: Homo sapiens
Source: Harmonizome dataset HMDB Metabolites of Enzymes
Set type: metabolite
Association: protein-metabolite associations by manual literature curation
Measurement: association by literature curation

Genes (34):
CPT1A, P4HB, PLB1, DGAT2, CES1, DGAT1, CEL, PNLIPRP1, APOA5, APOC3, APOB, PNPLA4, CPT2, SLC27A1, CD36, CPT1B, MOGAT1, LPL, APOA4, MGLL, LIPG, APOA1, MTTP, LIPE, PNLIPRP2,
LIPC, MOGAT2, LIPF, PNLIP, MOGAT3, APOE, PNPLA3, CETP, LIPA

Gene list: TG(14:0/20:3n6/o-18:0)
Link: http://www.hmdb.ca/metabolites/HMDB42630
